# hereditary nonpolyposis colorectal cancer type 4

Organism: Saccharomyces cerevisiae S288C
Source: Alliance of Genome Resources disease annotations
Evidence codes: IEA electronic annotation

A Lynch syndrome that has material basis in heterozygous mutation in the PMS2 gene on chromosome 7p22.

Associated genes (1):
- PMS1 (ATP-binding mismatch repair protein): implicated via orthology, IEA based on PMS2 (Hsa)

Identifier: DOID:0070275
Synonyms: HNPCC4; LYNCH4; Lynch syndrome 4
Parent terms: is a Lynch syndrome
